Organism: Caenorhabditis elegans
Source: WormEnrichr library Anatomic Associations WormBase 2018
Set type: genes associated with an anatomical structure

Genes (16):
ace-2, ant-1.3, ant-1.4, avr-15, bnc-1, cfi-1, cho-1, dbl-1, del-1, flp-18, lin-29, pag-3, sra-36, unc-17, unc-42, unc-6

Gene list: VA11(WBbt:0004647)
